Organism: Homo sapiens
Source: Enrichr library Rummagene kinases
Set type: gene sets mined from supplementary tables of open-access papers
Resource: https://rummagene.com/

Genes (66):
- ACVR2A (activin A receptor type 2A)
- ADAM33 (ADAM metallopeptidase domain 33)
- ANK3 (ankyrin 3)
- APOB (apolipoprotein B)
- AR (androgen receptor)
- AVPR1A (arginine vasopressin receptor 1A)
- B4GALT6 (beta-1,4-galactosyltransferase 6)
- BCL2L1 (BCL2 like 1)
- COL7A1 (collagen type VII alpha 1 chain)
- CRISPLD2 (cysteine rich secretory protein LCCL domain containing 2)
- CRYAB (crystallin alpha B)
- CYP7B1 (cytochrome P450 family 7 subfamily B member 1)
- DNASE1L1 (deoxyribonuclease 1 like 1)
- DUSP2 (dual specificity phosphatase 2)
- EEF1A2 (eukaryotic translation elongation factor 1 alpha 2)
- EGFL6 (EGF like domain multiple 6)
- ELMO1 (engulfment and cell motility 1)
- EPHB3 (EPH receptor B3)
- EZR (ezrin)
- F3 (coagulation factor III, tissue factor)
- FMO1 (flavin containing dimethylaniline monoxygenase 1)
- FRAS1 (Fraser extracellular matrix complex subunit 1)
- FZD3 (frizzled class receptor 3)
- GABRA5 (gamma-aminobutyric acid type A receptor subunit alpha5)
- GLYCTK (glycerate kinase)
- GNG11 (G protein subunit gamma 11)
- GPM6B (glycoprotein M6B)
- GPRC5C (G protein-coupled receptor class C group 5 member C)
- GSN (gelsolin)
- HOPX (HOP homeobox)
- IGF1 (insulin like growth factor 1)
- IGF2BP3 (insulin like growth factor 2 mRNA binding protein 3)
- IGSF10 (immunoglobulin superfamily member 10)
- IL17RE (interleukin 17 receptor E)
- ITGA3 (integrin subunit alpha 3)
- KAZALD1 (Kazal type serine peptidase inhibitor domain 1)
- KCNAB1 (potassium voltage-gated channel subfamily A regulatory beta subunit 1)
- KIT (KIT proto-oncogene, receptor tyrosine kinase)
- LARP6 (La ribonucleoprotein 6, translational regulator)
- LEP (leptin)
- LRFN4 (leucine rich repeat and fibronectin type III domain containing 4)
- MMP17 (matrix metallopeptidase 17)
- MTUS1 (microtubule associated scaffold protein 1)
- MX1 (MX dynamin like GTPase 1)
- MX2 (MX dynamin like GTPase 2)
- OLFM2 (olfactomedin 2)
- PCDH9 (protocadherin 9)
- RAMP1 (receptor activity modifying protein 1)
- RARRES2 (retinoic acid receptor responder 2)
- RPA2 (replication protein A2)
- RUNX1T1 (RUNX1 partner transcriptional co-repressor 1)
- SDK1 (sidekick cell adhesion molecule 1)
- SFRP2 (secreted frizzled related protein 2)
- SFRP4 (secreted frizzled related protein 4)
- SLC16A12 (solute carrier family 16 member 12)
- SLCO4C1 (solute carrier organic anion transporter family member 4C1)
- SPATA13 (spermatogenesis associated 13)
- TBC1D1 (TBC1 domain family member 1)
- TERF1 (telomeric repeat binding factor 1)
- TLR3 (toll like receptor 3)
- TNFRSF10A (TNF receptor superfamily member 10a)
- TNFRSF10B (TNF receptor superfamily member 10b)
- TNFRSF10C (TNF receptor superfamily member 10c)
- TNFRSF10D (TNF receptor superfamily member 10d)
- TPM2 (tropomyosin 2)
- TSPAN1 (tetraspanin 1)

Gene set: PMC6308911-mmc1.xlsx-ENCODE IR IGH NGH-Unnamed 27 INSR
Study: PMC6308911
